Organism: Caenorhabditis elegans
Source: WormEnrichr library RNAi Phenotypes WormBase 2018
Set type: genes associated with a phenotype

Genes (12):
aspm-1, cmd-1, goa-1, gpa-16, gpr-1, gpr-2, kca-1, klc-1, klc-2, lin-5, unc-116, ZC262.7

Gene list: meiotic spindle positioning defective WBPhenotype:0001869
